microRNA set: myeloid cell development (GO:0061515)
Species: Homo sapiens
Database: miEAA, GO Annotations indirect mature

microRNAs (74):
hsa-let-7c-5p, hsa-miR-103a-3p, hsa-miR-105-5p, hsa-miR-106a-5p, hsa-miR-107, hsa-miR-142-3p, hsa-miR-150-3p, hsa-miR-150-5p, hsa-miR-155-5p, hsa-miR-15a-5p, hsa-miR-16-5p, hsa-miR-185-5p, hsa-miR-191-5p, hsa-miR-192-5p, hsa-miR-193b-3p, hsa-miR-195-5p, hsa-miR-198, hsa-miR-200a-3p, hsa-miR-200b-3p, hsa-miR-200c-3p, hsa-miR-21-5p, hsa-miR-2116-5p, hsa-miR-215-5p, hsa-miR-22-5p, hsa-miR-2467-3p,
hsa-miR-3116, hsa-miR-3184-5p, hsa-miR-34a-5p, hsa-miR-34b-5p, hsa-miR-34c-5p, hsa-miR-3613-3p, hsa-miR-371a-5p, hsa-miR-371b-5p, hsa-miR-372-5p, hsa-miR-373-5p, hsa-miR-374a-3p, hsa-miR-374a-5p, hsa-miR-382-3p, hsa-miR-421, hsa-miR-423-3p, hsa-miR-423-5p, hsa-miR-424-5p, hsa-miR-4254, hsa-miR-4255, hsa-miR-429, hsa-miR-4306, hsa-miR-4434, hsa-miR-4477a, hsa-miR-4510, hsa-miR-4516,
hsa-miR-4644, hsa-miR-4677-5p, hsa-miR-4688, hsa-miR-486-3p, hsa-miR-503-5p, hsa-miR-513c-5p, hsa-miR-514b-5p, hsa-miR-5192, hsa-miR-548az-5p, hsa-miR-548n, hsa-miR-548t-5p, hsa-miR-561-3p, hsa-miR-5703, hsa-miR-6127, hsa-miR-6129, hsa-miR-6130, hsa-miR-6133, hsa-miR-616-5p, hsa-miR-663a, hsa-miR-6720-3p, hsa-miR-6743-5p, hsa-miR-6760-5p, hsa-miR-6873-5p, hsa-miR-6878-5p
